Organism: Caenorhabditis elegans
Source: WormBase phenotype annotations

Genes whose perturbation gives this phenotype (1):
- che-11 (WD_REPEATS_REGION domain-containing protein): (allele) WB:WBVar00144321

Further genes annotated to more specific terms (3):
- che-12 (Crescerin-like protein che-12)
- che-3 (Cytoplasmic dynein 2 heavy chain 1)
- osm-3 (Osmotic avoidance abnormal protein 3)

Phenotype: amphid channel cilia morphology variant
Animals exhibit variations in the structure or composition of the dendritic projections of the amphid sensory neurons that traverse the sensillum pore to connect with the outside of the animal, compared to that observed in control animals. In C. elegans, amphid channel cilia morphology is frequently assayed by dye-filling experiments using FITC, DiI or DiO.
Identifier: WBPhenotype:0001249
Parent terms: is a cilia morphology variant
Child terms with annotated genes: amphid channel axoneme morphology variant (3); amphid channel cilia bulbous (1)
